Organism: Homo sapiens
Source: DGIdb

Targets (5):
- CHRM1 (cholinergic receptor muscarinic 1): modulator; GuideToPharmacology
- CHRM2 (cholinergic receptor muscarinic 2): modulator, positive modulator; ChEMBL, GuideToPharmacology
- CHRM3 (cholinergic receptor muscarinic 3): modulator; GuideToPharmacology
- CHRM4 (cholinergic receptor muscarinic 4): modulator; GuideToPharmacology
- CHRNA7 (cholinergic receptor nicotinic alpha 7 subunit): TTD

Compound: ALCURONIUM
